Gene set: Kidney Neoplasm
Species: Homo sapiens
Database: Harmonizome dataset DisGeNET Gene-Disease Associations
Description: Tumors or cancers of the KIDNEY. (Experimental Factor Ontology, EFO_0003865)
Link: https://www.disgenet.org/browser/0/1/0/C0022665
Set type: disease
Association: gene-disease associations curated from genetic association studies
Measurement: genetic association by data aggregation from genome-wide association and other genetic association studies

Genes (277):
ABCB1, ABL1, ACHE, ADA, ADM, AKR1C3, AKT1, AKT1S1, ALOX5, AMFR, ANPEP, APAF1, APH1A, APRT, ASPSCR1, ATM, ATP7B, AURKA, AXIN1, AXL, BAP1, BCCIP, BCHE, BCOR, BRAF,
BRCA1, BRCA2, CA9, CACYBP, CALB1, CASP1, CAT, CCND1, CD274, CD38, CD74, CD82, CD9, CD99, CDC73, CDH1, CDH16, CDKN1B, CDKN2A, CHEK2, CHMP1A, CIBAR1, CLDN8, COL18A1, COL6A3,
CPQ, CREB3L1, CRHR2, CSF1, CSF1R, CSNK1E, CTH, CTNNB1, CTSK, CTSL, CXCL12, CXCR3, CXCR4, CYLD, CYP1A1, CYP1B1, CYP4F3, DECR1, DEFB1, DHCR24, DICER1, DLG2, DNM3, DUX4, E2F1,
E2F3, EGF, EGFR, EIF2AK2, EIF4EBP1, ENPEP, EPAS1, EPHB2, EPO, ERBB2, ESCO2, ESM1, EWSR1, FGF9, FGFR1, FH, FHIT, FIGNL1, FLCN, FNIP1, FOLH1, FOXP3, FOXP4, FSD1, FSD1L,
FZD5, GABPA, GABRE, GATA3, GDF9, GIPC1, GIPC2, GOT2, GPBAR1, GPC3, GSTK1, GSTT1, HAMP, HAVCR1, HIF1A, HILPDA, HLTF, HMOX1, HNF1B, HP, HPGDS, HSP90AA1, IDO1, IGF1, IGF1R,
IGF2, IGFBP7, IL2, IL32, ITGAV, JADE1, JAML, KAT8, KDR, KIT, KLLN, KRAS, KRT19, KRT7, KYAT1, LAMP1, LMNA, LNPEP, LRIG1, LRPAP1, MAGEA2, MAGEA2B, MAGEA3, MAOB, MAPK1,
MAPK3, MAX, MCM2, MET, MFAP1, MITF, MKI67, MLH1, MME, MMP2, MMP9, MPST, MR1, MSH2, MSH6, MTOR, MUC1, NDRG1, NF1, NF2, NFATC1, NFE2L2, NGFR, NIBAN1, NME1,
NME1-NME2, NME2, NME4, NMU, NOS1, NTRK3, OGG1, OSGIN1, PAK1, PAX2, PAX8, PDGFRB, PGP, PIK3CA, PIK3CB, PIK3CD, PIK3CG, PLCG2, PMS2, POLB, POLR2G, PPARG, PTCH1, PTEN, PTGS2,
PTH, PTPRU, RAB27B, RAD51, RAF1, RANBP1, RASSF1, RASSF5, RCVRN, REG1A, REXO1, RGCC, RHOU, RPS6, S100A1, S100A4, S100B, SAG, SARDH, SCUBE1, SDHB, SDHD, SDS, SERPINA5, SETD2,
SF3B1, SFPQ, SIRT3, SIX2, SLC12A3, SLC13A2, SLC22A13, SLC25A3, SLC25A5, SLC5A5, SLCO6A1, SMAD3, SMARCB1, SMUG1, SOD2, SORD, SOSTDC1, SPAG4, STK11, TBC1D9, TBP, TCF21, TESC, TFE3, TFEB,
TGFA, TGM2, TMEM127, TNF, TNFRSF9, TNFSF10, TP53, TPH1, TPT1, TRPC6, TSC1, TSC2, UBE2QL1, UBE2T, VCAM1, VDR, VEGFA, VHL, VIM, WNK1, WNT2, WRN, WT1, XAF1, ZFP42,
ZNF354A, ZNF395
